SULT1A4 (Homo sapiens): relations recorded in curated interaction databases

SULT1A4 interacts with APP (BioGRID) [PMID 21832049]; ESR2 (BioGRID) [PMID 29509190]; HNF4A (BIND) [PMID 14988562]; KHDRBS2 (BioGRID) [PMID 25416956]; MPPED2 (IntAct/BioGRID) [PMID 28514442, 33961781]; NIF3L1 (BioGRID) [PMID 25416956]; OTUD6B (BioGRID) [PMID 33961781]; PSMB2 (BioGRID) [PMID 22939629]; PSMB4 (BioGRID) [PMID 22939629]; REM1 (BioGRID) [PMID 22939629]; SHMT1 (BioGRID) [PMID 25416956]; SMN1 (IntAct/BioGRID) [PMID 21900206]; SMN2 (IntAct/BioGRID) [PMID 21900206]; SULT1A1 (IntAct/BioGRID) [PMID 26186194, 28514442, 33961781]; SULT1A2 (IntAct/BioGRID) [PMID 26186194, 28514442, 33961781]; SULT1C2 (IntAct/BioGRID) [PMID 28514442, 33961781]; SULT1C3 (BioGRID) [PMID 33961781]; SULT2B1 (BioGRID) [PMID 33961781]; SULT4A1 (IntAct/BioGRID) [PMID 28514442, 33961781]; TK1 (IntAct/BioGRID) [PMID 21900206]; TTC1 (IntAct/BioGRID) [PMID 28514442, 33961781]; ULK4 (BioGRID) [PMID 22939629]; ZRANB1 (BioGRID) [PMID 35944360].